Compound: NALTRINDOLE HYDROCHLORIDE
Species: Homo sapiens
Database: Probes & Drugs

Targets (4):
- FFP: biochemical pActivity 4.05
- MAPT (microtubule associated protein tau): biochemical pActivity 4.7
- GAA (alpha glucosidase): biochemical pActivity 4.35
- TGR: biochemical pActivity 4.75
